Organism: Homo sapiens
Source: Harmonizome dataset HMDB Metabolites of Enzymes
Set type: metabolite
Association: protein-metabolite associations by manual literature curation
Measurement: association by literature curation

Genes (77):
- ABCB4 (ATP binding cassette subfamily B member 4)
- APOA5 (apolipoprotein A5)
- ARFGAP1 (ARF GTPase activating protein 1)
- ATP10A (ATPase phospholipid transporting 10A (putative))
- ATP10B (ATPase phospholipid transporting 10B (putative))
- ATP10D (ATPase phospholipid transporting 10D (putative))
- ATP11A (ATPase phospholipid transporting 11A)
- ATP11B (ATPase phospholipid transporting 11B (putative))
- ATP11C (ATPase phospholipid transporting 11C (ATP11C blood group))
- ATP8A1 (ATPase phospholipid transporting 8A1)
- ATP8A2 (ATPase phospholipid transporting 8A2)
- ATP8B1 (ATPase phospholipid transporting 8B1)
- ATP8B2 (ATPase phospholipid transporting 8B2)
- ATP8B3 (ATPase phospholipid transporting 8B3)
- ATP8B4 (ATPase phospholipid transporting 8B4 (putative))
- ATP9A (ATPase phospholipid transporting 9A)
- BDH1 (3-hydroxybutyrate dehydrogenase 1)
- CEPT1 (choline/ethanolamine phosphotransferase 1)
- CHKA (choline kinase alpha)
- CHPT1 (choline phosphotransferase 1)
- CLC (Charcot-Leyden crystal galectin)
- LCAT (lecithin-cholesterol acyltransferase)
- LPCAT1 (lysophosphatidylcholine acyltransferase 1)
- LPCAT2 (lysophosphatidylcholine acyltransferase 2)
- LPCAT3 (lysophosphatidylcholine acyltransferase 3)
- LRAT (lecithin retinol acyltransferase)
- LYPLA1 (lysophospholipase 1)
- LYPLA2 (lysophospholipase 2)
- MOGAT2 (monoacylglycerol O-acyltransferase 2)
- PCTP (phosphatidylcholine transfer protein)
- PCYT1A (phosphate cytidylyltransferase 1A, choline)
- PCYT1B (phosphate cytidylyltransferase 1B, choline)
- PEBP1 (phosphatidylethanolamine binding protein 1)
- PEBP4 (phosphatidylethanolamine binding protein 4)
- PEMT (phosphatidylethanolamine N-methyltransferase)
- PITPNA (phosphatidylinositol transfer protein alpha)
- PITPNB (phosphatidylinositol transfer protein beta)
- PITPNM1 (phosphatidylinositol transfer protein membrane associated 1)
- PITPNM2 (phosphatidylinositol transfer protein membrane associated 2)
- PITPNM3 (PITPNM family member 3)
- PLA2G10 (phospholipase A2 group X)
- PLA2G12A (phospholipase A2 group XIIA)
- PLA2G12B (phospholipase A2 group XIIB)
- PLA2G15 (phospholipase A2 group XV)
- PLA2G1B (phospholipase A2 group IB)
- PLA2G2A (phospholipase A2 group IIA)
- PLA2G2C (phospholipase A2 group IIC)
- PLA2G2D (phospholipase A2 group IID)
- PLA2G2E (phospholipase A2 group IIE)
- PLA2G2F (phospholipase A2 group IIF)
- PLA2G3 (phospholipase A2 group III)
- PLA2G4A (phospholipase A2 group IVA)
- PLA2G4B (phospholipase A2 group IVB)
- PLA2G4C (phospholipase A2 group IVC)
- PLA2G4D (phospholipase A2 group IVD)
- PLA2G4E (phospholipase A2 group IVE)
- PLA2G4F (phospholipase A2 group IVF)
- PLA2G5 (phospholipase A2 group V)
- PLA2G6 (phospholipase A2 group VI)
- PLB1 (phospholipase B1)
- PLCD3 (phospholipase C delta 3)
- PLD1 (phospholipase D1)
- PLD2 (phospholipase D2)
- PLD3 (phospholipase D family member 3)
- PLD4 (phospholipase D family member 4)
- PLD6 (phospholipase D family member 6)
- PLSCR1 (phospholipid scramblase 1)
- PLSCR2 (phospholipid scramblase 2)
- PLSCR3 (phospholipid scramblase 3)
- PLSCR4 (phospholipid scramblase 4)
- PLSCR5 (phospholipid scramblase family member 5)
- PLTP (phospholipid transfer protein)
- PNPLA6 (patatin like domain 6, lysophospholipase)
- PTDSS1 (phosphatidylserine synthase 1)
- SCGB1A1 (secretoglobin family 1A member 1)
- SGMS1 (sphingomyelin synthase 1)
- SGMS2 (sphingomyelin synthase 2)

Set: PC(20:4(8Z,11Z,14Z,17Z)/24:1(15Z))
Link: http://www.hmdb.ca/metabolites/HMDB08487
